Organism: Arabidopsis thaliana
Source: AGRIS AtRegNet (part 3 of 6)

DAP-seq targets, PMID 27203113, continued:
AT3G01730, AT3G01750, AT3G01760, AT3G01810, AT3G01860, AT3G01880, AT3G01890, AT3G01940, AT3G02010, AT3G02070, AT3G02100, AT3G02120, AT3G02160, AT3G02220, AT3G02242, AT3G02250, AT3G02280, AT3G02290, AT3G02315, AT3G02360, AT3G02430, AT3G02460, AT3G02500, AT3G02530, AT3G02670,
AT3G02740, AT3G02750, AT3G02770, AT3G02790, AT3G02820, AT3G02910, AT3G02960, AT3G03000, AT3G03150, AT3G03160, AT3G03170, AT3G03230, AT3G03270, AT3G03272, AT3G03280, AT3G03290, AT3G03330, AT3G03440, AT3G03456, AT3G03550, AT3G03610, AT3G03620, AT3G03670, AT3G03680, AT3G03700,
AT3G03773, AT3G03776, AT3G03828, AT3G03845, AT3G03852, AT3G03855, AT3G03870, AT3G03880, AT3G03930, AT3G03970, AT3G04010, AT3G04050, AT3G04140, AT3G04150, AT3G04330, AT3G04350, AT3G04390, AT3G04410, AT3G04445, AT3G04490, AT3G04500, AT3G04525, AT3G04540, AT3G04560, AT3G04600,
AT3G04721, AT3G04732, AT3G04760, AT3G04850, AT3G04854, AT3G04860, AT3G04903, AT3G04920, AT3G04990, AT3G05000, AT3G05050, AT3G05110, AT3G05150, AT3G05155, AT3G05160, AT3G05165, AT3G05170, AT3G05220, AT3G05280, AT3G05390, AT3G05410, AT3G05440, AT3G05450, AT3G05500, AT3G05540,
AT3G05545, AT3G05610, AT3G05640, AT3G05685, AT3G05725, AT3G05727, AT3G05730, AT3G05770, AT3G05830, AT3G05835, AT3G05858, AT3G05860, AT3G05905, AT3G05910, AT3G05920, AT3G05936, AT3G05950, AT3G05980, AT3G06040, AT3G06070, AT3G06090, AT3G06125, AT3G06130, AT3G06142, AT3G06160,
AT3G06180, AT3G06210, AT3G06330, AT3G06410, AT3G06450, AT3G06530, AT3G06590, AT3G06600, AT3G06620, AT3G06660, AT3G06670, AT3G06750, AT3G06760, AT3G06770, AT3G06780, AT3G06962, AT3G06990, AT3G07010, AT3G07150, AT3G07195, AT3G07215, AT3G07270, AT3G07310, AT3G07320, AT3G07340,
AT3G07350, AT3G07400, AT3G07425, AT3G07440, AT3G07460, AT3G07500, AT3G07510, AT3G07540, AT3G07570, AT3G07600, AT3G07660, AT3G07670, AT3G07720, AT3G07730, AT3G07760, AT3G07840, AT3G07870, AT3G07940, AT3G07950, AT3G08020, AT3G08030, AT3G08490, AT3G08505, AT3G08530, AT3G08650,
AT3G08762, AT3G08820, AT3G08840, AT3G08930, AT3G08947, AT3G08960, AT3G08980, AT3G09000, AT3G09020, AT3G09085, AT3G09140, AT3G09160, AT3G09320, AT3G09375, AT3G09505, AT3G09510, AT3G09680, AT3G09735, AT3G09800, AT3G09830, AT3G09950, AT3G09960, AT3G09975, AT3G09980, AT3G10015,
AT3G10040, AT3G10090, AT3G10116, AT3G10130, AT3G10180, AT3G10185, AT3G10195, AT3G10260, AT3G10290, AT3G10310, AT3G10320, AT3G10330, AT3G10460, AT3G10470, AT3G10510, AT3G10526, AT3G10580, AT3G10590, AT3G10595, AT3G10760, AT3G10770, AT3G10815, AT3G10820, AT3G10900, AT3G10930,
AT3G10970, AT3G10974, AT3G10980, AT3G10986, AT3G11100, AT3G11130, AT3G11150, AT3G11160, AT3G11180, AT3G11230, AT3G11250, AT3G11280, AT3G11320, AT3G11405, AT3G11530, AT3G11560, AT3G11580, AT3G11590, AT3G11600, AT3G11620, AT3G11673, AT3G11680, AT3G11690, AT3G11740, AT3G11780,
AT3G11850, AT3G11870, AT3G11920, AT3G11930, AT3G12020, AT3G12170, AT3G12180, AT3G12340, AT3G12390, AT3G12510, AT3G12587, AT3G12710, AT3G12730, AT3G12760, AT3G12830, AT3G12835, AT3G12915, AT3G12930, AT3G12965, AT3G13000, AT3G13030, AT3G13040, AT3G13062, AT3G13120, AT3G13130,
AT3G13140, AT3G13225, AT3G13227, AT3G13240, AT3G13270, AT3G13275, AT3G13277, AT3G13280, AT3G13310, AT3G13335, AT3G13370, AT3G13430, AT3G13432, AT3G13435, AT3G13480, AT3G13500, AT3G13510, AT3G13560, AT3G13590, AT3G13594, AT3G13600, AT3G13610, AT3G13650, AT3G13660, AT3G13662,
AT3G13670, AT3G13672, AT3G13686, AT3G13740, AT3G13760, AT3G13820, AT3G13830, AT3G13980, AT3G13990, AT3G14025, AT3G14030, AT3G14067, AT3G14075, AT3G14185, AT3G14190, AT3G14200, AT3G14205, AT3G14220, AT3G14240, AT3G14250, AT3G14260, AT3G14280, AT3G14320, AT3G14380, AT3G14395,
AT3G14431, AT3G14490, AT3G14500, AT3G14517, AT3G14520, AT3G14540, AT3G14560, AT3G14670, AT3G14710, AT3G14820, AT3G14830, AT3G14840, AT3G14855, AT3G14870, AT3G14880, AT3G14920, AT3G15040, AT3G15080, AT3G15111, AT3G15115, AT3G15140, AT3G15200, AT3G15220, AT3G15240, AT3G15300,
AT3G15330, AT3G15350, AT3G15356, AT3G15358, AT3G15359, AT3G15470, AT3G15480, AT3G15518, AT3G15530, AT3G15534, AT3G15536, AT3G15605, AT3G15610, AT3G15630, AT3G15650, AT3G15670, AT3G15690, AT3G15700, AT3G15720, AT3G15750, AT3G15760, AT3G15770, AT3G15800, AT3G15810, AT3G15870,
AT3G15940, AT3G15960, AT3G15970, AT3G15980, AT3G16020, AT3G16070, AT3G16117, AT3G16175, AT3G16180, AT3G16190, AT3G16280, AT3G16330, AT3G16350, AT3G16370, AT3G16432, AT3G16510, AT3G16530, AT3G16555, AT3G16560, AT3G16565, AT3G16590, AT3G16600, AT3G16650, AT3G16660, AT3G16670,
AT3G16680, AT3G16700, AT3G16750, AT3G16780, AT3G16800, AT3G16820, AT3G16840, AT3G16850, AT3G16851, AT3G16880, AT3G16895, AT3G16900, AT3G16930, AT3G17050, AT3G17060, AT3G17070, AT3G17110, AT3G17130, AT3G17155, AT3G17160, AT3G17190, AT3G17200, AT3G17225, AT3G17230, AT3G17265,
AT3G17340, AT3G17350, AT3G17365, AT3G17430, AT3G17480, AT3G17500, AT3G17520, AT3G17550, AT3G17580, AT3G17740, AT3G17770, AT3G17830, AT3G17850, AT3G17920, AT3G18020, AT3G18060, AT3G18170, AT3G18215, AT3G18230, AT3G18260, AT3G18280, AT3G18282, AT3G18300, AT3G18330, AT3G18360,
AT3G18362, AT3G18410, AT3G18430, AT3G18460, AT3G18470, AT3G18500, AT3G18560, AT3G18620, AT3G18700, AT3G18773, AT3G18777, AT3G18779, AT3G18840, AT3G18930, AT3G18940, AT3G18950, AT3G18952, AT3G19000, AT3G19002, AT3G19030, AT3G19035, AT3G19055, AT3G19070, AT3G19100, AT3G19184,
AT3G19200, AT3G19274, AT3G19320, AT3G19340, AT3G19360, AT3G19370, AT3G19390, AT3G19400, AT3G19515, AT3G19520, AT3G19530, AT3G19540, AT3G19550, AT3G19560, AT3G19680, AT3G19790, AT3G19800, AT3G19850, AT3G19895, AT3G19940, AT3G19970, AT3G19990, AT3G20010, AT3G20015, AT3G20030,
AT3G20150, AT3G20260, AT3G20270, AT3G20280, AT3G20300, AT3G20350, AT3G20390, AT3G20460, AT3G20490, AT3G20557, AT3G20590, AT3G20610, AT3G20620, AT3G20640, AT3G20650, AT3G20655, AT3G20690, AT3G20800, AT3G20820, AT3G20885, AT3G20890, AT3G20900, AT3G20920, AT3G20966, AT3G20990,
AT3G21080, AT3G21100, AT3G21170, AT3G21295, AT3G21330, AT3G21340, AT3G21351, AT3G21540, AT3G21600, AT3G21620, AT3G21670, AT3G21680, AT3G21690, AT3G21710, AT3G21770, AT3G21791, AT3G21805, AT3G21910, AT3G21920, AT3G21940, AT3G21950, AT3G21960, AT3G21970, AT3G22030, AT3G22040,
AT3G22057, AT3G22072, AT3G22100, AT3G22104, AT3G22133, AT3G22142, AT3G22150, AT3G22160, AT3G22220, AT3G22230, AT3G22250, AT3G22260, AT3G22290, AT3G22350, AT3G22415, AT3G22430, AT3G22520, AT3G22540, AT3G22550, AT3G22560, AT3G22570, AT3G22600, AT3G22620, AT3G22723, AT3G22730,
AT3G22750, AT3G22800, AT3G22810, AT3G22845, AT3G22870, AT3G22920, AT3G22937, AT3G22961, AT3G22968, AT3G22970, AT3G22980, AT3G23040, AT3G23060, AT3G23085, AT3G23090, AT3G23145, AT3G23160, AT3G23171, AT3G23175, AT3G23180, AT3G23190, AT3G23200, AT3G23245, AT3G23255, AT3G23270,
AT3G23300, AT3G23310, AT3G23350, AT3G23370, AT3G23390, AT3G23420, AT3G23550, AT3G23605, AT3G23620, AT3G23633, AT3G23645, AT3G23650, AT3G23680, AT3G23690, AT3G23740, AT3G23750, AT3G23840, AT3G23850, AT3G23870, AT3G23910, AT3G23930, AT3G23940, AT3G23960, AT3G24040, AT3G24060,
AT3G24068, AT3G24093, AT3G24100, AT3G24110, AT3G24120, AT3G24130, AT3G24150, AT3G24180, AT3G24190, AT3G24216, AT3G24240, AT3G24250, AT3G24255, AT3G24420, AT3G24450, AT3G24460, AT3G24465, AT3G24480, AT3G24490, AT3G24506, AT3G24513, AT3G24517, AT3G24518, AT3G24530, AT3G24535,
AT3G24614, AT3G24640, AT3G24680, AT3G24690, AT3G24750, AT3G24760, AT3G24780, AT3G24790, AT3G24820, AT3G25080, AT3G25120, AT3G25210, AT3G25240, AT3G25260, AT3G25280, AT3G25290, AT3G25400, AT3G25495, AT3G25510, AT3G25590, AT3G25600, AT3G25610, AT3G25630, AT3G25660, AT3G25670,
AT3G25680, AT3G25700, AT3G25716, AT3G25720, AT3G25725, AT3G25750, AT3G25795, AT3G25805, AT3G25810, AT3G25840, AT3G25870, AT3G25990, AT3G26000, AT3G26050, AT3G26100, AT3G26110, AT3G26134, AT3G26140, AT3G26147, AT3G26240, AT3G26260, AT3G26265, AT3G26340, AT3G26445, AT3G26450,
AT3G26460, AT3G26486, AT3G26490, AT3G26511, AT3G26530, AT3G26539, AT3G26550, AT3G26561, AT3G26590, AT3G26605, AT3G26610, AT3G26612, AT3G26700, AT3G26720, AT3G26742, AT3G26750, AT3G26800, AT3G26805, AT3G26855, AT3G26860, AT3G26870, AT3G26872, AT3G26880, AT3G26920, AT3G26922,
AT3G26950, AT3G27025, AT3G27027, AT3G27030, AT3G27040, AT3G27090, AT3G27100, AT3G27110, AT3G27140, AT3G27180, AT3G27210, AT3G27240, AT3G27250, AT3G27270, AT3G27283, AT3G27320, AT3G27321, AT3G27325, AT3G27328, AT3G27350, AT3G27360, AT3G27390, AT3G27400, AT3G27473, AT3G27490,
AT3G27500, AT3G27520, AT3G27540, AT3G27590, AT3G27610, AT3G27640, AT3G27680, AT3G27770, AT3G27800, AT3G27809, AT3G27825, AT3G27835, AT3G27865, AT3G27880, AT3G27883, AT3G27884, AT3G27900, AT3G27906, AT3G27910, AT3G27950, AT3G27965, AT3G27970, AT3G27980, AT3G28005, AT3G28010,
AT3G28020, AT3G28040, AT3G28110, AT3G28140, AT3G28170, AT3G28200, AT3G28270, AT3G28280, AT3G28295, AT3G28321, AT3G28330, AT3G28400, AT3G28412, AT3G28440, AT3G28480, AT3G28500, AT3G28520, AT3G28530, AT3G28560, AT3G28570, AT3G28580, AT3G28590, AT3G28610, AT3G28640, AT3G28650,
AT3G28680, AT3G28690, AT3G28700, AT3G28705, AT3G28770, AT3G28780, AT3G28790, AT3G28800, AT3G28820, AT3G28830, AT3G28840, AT3G28850, AT3G28855, AT3G28915, AT3G28918, AT3G28923, AT3G28925, AT3G28940, AT3G28950, AT3G28955, AT3G28990, AT3G29033, AT3G29034, AT3G29036, AT3G29040,
AT3G29050, AT3G29070, AT3G29075, AT3G29077, AT3G29105, AT3G29110, AT3G29120, AT3G29140, AT3G29150, AT3G29152, AT3G29170, AT3G29180, AT3G29185, AT3G29187, AT3G29220, AT3G29225, AT3G29240, AT3G29252, AT3G29255, AT3G29260, AT3G29265, AT3G29270, AT3G29280, AT3G29330, AT3G29340,
AT3G29375, AT3G29410, AT3G29420, AT3G29430, AT3G29431, AT3G29460, AT3G29515, AT3G29560, AT3G29570, AT3G29572, AT3G29580, AT3G29620, AT3G29630, AT3G29633, AT3G29634, AT3G29636, AT3G29639, AT3G29647, AT3G29648, AT3G29680, AT3G29690, AT3G29720, AT3G29740, AT3G29762, AT3G29764,
AT3G29768, AT3G29772, AT3G29773, AT3G29774, AT3G29781, AT3G29786, AT3G29787, AT3G29800, AT3G29820, AT3G29830, AT3G29970, AT3G30110, AT3G30122, AT3G30147, AT3G30150, AT3G30160, AT3G30170, AT3G30183, AT3G30187, AT3G30190, AT3G30200, AT3G30211, AT3G30214, AT3G30235, AT3G30245,
AT3G30250, AT3G30280, AT3G30281, AT3G30300, AT3G30310, AT3G30320, AT3G30330, AT3G30335, AT3G30345, AT3G30360, AT3G30370, AT3G30380, AT3G30391, AT3G30416, AT3G30418, AT3G30510, AT3G30520, AT3G30540, AT3G30560, AT3G30570, AT3G30580, AT3G30600, AT3G30685, AT3G30690, AT3G30705,
AT3G30712, AT3G30715, AT3G30716, AT3G30718, AT3G30721, AT3G30724, AT3G30730, AT3G30737, AT3G30744, AT3G30778, AT3G30790, AT3G30800, AT3G30803, AT3G30836, AT3G30839, AT3G30840, AT3G30841, AT3G30843, AT3G30847, AT3G30849, AT3G30867, AT3G30885, AT3G31023, AT3G31312, AT3G31317,
AT3G31320, AT3G31365, AT3G31367, AT3G31373, AT3G31430, AT3G31450, AT3G31460, AT3G31904, AT3G31906, AT3G31908, AT3G31915, AT3G31930, AT3G31960, AT3G31980, AT3G31990, AT3G32021, AT3G32036, AT3G32040, AT3G32047, AT3G32050, AT3G32052, AT3G32140, AT3G32150, AT3G32240, AT3G32305,
AT3G32310, AT3G32375, AT3G32385, AT3G32387, AT3G32389, AT3G32400, AT3G32455, AT3G32890, AT3G32899, AT3G32904, AT3G32917, AT3G32925, AT3G32960, AT3G32966, AT3G32975, AT3G32980, AT3G33004, AT3G33009, AT3G33011, AT3G33055, AT3G33058, AT3G33071, AT3G33103, AT3G33115, AT3G33163,
AT3G33166, AT3G33169, AT3G33528, AT3G33537, AT3G33565, AT3G33572, AT3G33575, AT3G33595, AT3G39935, AT3G42083, AT3G42100, AT3G42110, AT3G42140, AT3G42150, AT3G42160, AT3G42180, AT3G42190, AT3G42200, AT3G42206, AT3G42220, AT3G42233, AT3G42240, AT3G42245, AT3G42251, AT3G42255,
AT3G42280, AT3G42310, AT3G42316, AT3G42320, AT3G42386, AT3G42400, AT3G42410, AT3G42420, AT3G42430, AT3G42433, AT3G42434, AT3G42440, AT3G42450, AT3G42460, AT3G42478, AT3G42542, AT3G42550, AT3G42553, AT3G42557, AT3G42560, AT3G42570, AT3G42590, AT3G42600, AT3G42622, AT3G42626,
AT3G42628, AT3G42646, AT3G42656, AT3G42690, AT3G42700, AT3G42710, AT3G42712, AT3G42714, AT3G42720, AT3G42727, AT3G42791, AT3G42792, AT3G42794, AT3G42798, AT3G42803, AT3G42806, AT3G42810, AT3G42837, AT3G42860, AT3G42870, AT3G42886, AT3G42900, AT3G42910, AT3G42920, AT3G42922,
AT3G42924, AT3G42927, AT3G42970, AT3G42980, AT3G43005, AT3G43020, AT3G43050, AT3G43070, AT3G43080, AT3G43090, AT3G43128, AT3G43146, AT3G43158, AT3G43175, AT3G43180, AT3G43205, AT3G43251, AT3G43260, AT3G43280, AT3G43320, AT3G43330, AT3G43340, AT3G43352, AT3G43358, AT3G43400,
AT3G43402, AT3G43410, AT3G43420, AT3G43425, AT3G43430, AT3G43432, AT3G43442, AT3G43490, AT3G43510, AT3G43520, AT3G43528, AT3G43540, AT3G43550, AT3G43570, AT3G43572, AT3G43573, AT3G43580, AT3G43583, AT3G43586, AT3G43590, AT3G43610, AT3G43620, AT3G43623, AT3G43657, AT3G43660,
AT3G43670, AT3G43710, AT3G43715, AT3G43726, AT3G43730, AT3G43740, AT3G43750, AT3G43820, AT3G43826, AT3G43828, AT3G43830, AT3G43832, AT3G43840, AT3G43850, AT3G43880, AT3G43890, AT3G43930, AT3G43950, AT3G43960, AT3G43980, AT3G44000, AT3G44006, AT3G44010, AT3G44050, AT3G44060,
AT3G44070, AT3G44080, AT3G44091, AT3G44117, AT3G44140, AT3G44150, AT3G44160, AT3G44171, AT3G44175, AT3G44190, AT3G44205, AT3G44212, AT3G44215, AT3G44220, AT3G44240, AT3G44245, AT3G44262, AT3G44264, AT3G44326, AT3G44330, AT3G44370, AT3G44390, AT3G44450, AT3G44470, AT3G44510,
AT3G44590, AT3G44610, AT3G44630, AT3G44640, AT3G44710, AT3G44713, AT3G44718, AT3G44740, AT3G44755, AT3G44757, AT3G44780, AT3G44783, AT3G44805, AT3G44810, AT3G44830, AT3G44870, AT3G44935, AT3G44940, AT3G44950, AT3G44955, AT3G44970, AT3G44980, AT3G45070, AT3G45093, AT3G45110,
AT3G45120, AT3G45180, AT3G45190, AT3G45200, AT3G45210, AT3G45220, AT3G45230, AT3G45243, AT3G45245, AT3G45248, AT3G45252, AT3G45275, AT3G45285, AT3G45330, AT3G45480, AT3G45525, AT3G45530, AT3G45540, AT3G45555, AT3G45577, AT3G45620, AT3G45630, AT3G45660, AT3G45680, AT3G45690,
AT3G45700, AT3G45710, AT3G45720, AT3G45755, AT3G45775, AT3G45790, AT3G45800, AT3G45810, AT3G45840, AT3G45910, AT3G45935, AT3G45955, AT3G46080, AT3G46086, AT3G46110, AT3G46170, AT3G46190, AT3G46260, AT3G46270, AT3G46280, AT3G46310, AT3G46340, AT3G46345, AT3G46360, AT3G46370,
AT3G46380, AT3G46384, AT3G46400, AT3G46410, AT3G46470, AT3G46500, AT3G46570, AT3G46585, AT3G46600, AT3G46690, AT3G46700, AT3G46770, AT3G46840, AT3G46850, AT3G46860, AT3G46890, AT3G46904, AT3G46911, AT3G46950, AT3G46960, AT3G47030, AT3G47040, AT3G47050, AT3G47160, AT3G47170,
AT3G47190, AT3G47240, AT3G47295, AT3G47341, AT3G47342, AT3G47380, AT3G47400, AT3G47530, AT3G47550, AT3G47610, AT3G47630, AT3G47670, AT3G47800, AT3G47830, AT3G47840, AT3G47920, AT3G47965, AT3G47980, AT3G48030, AT3G48180, AT3G48195, AT3G48205, AT3G48230, AT3G48237, AT3G48275,
AT3G48344, AT3G48346, AT3G48370, AT3G48400, AT3G48450, AT3G48460, AT3G48510, AT3G48515, AT3G48540, AT3G48550, AT3G48600, AT3G48630, AT3G48640, AT3G48650, AT3G48660, AT3G48745, AT3G48760, AT3G48770, AT3G48860, AT3G48880, AT3G48900, AT3G48940, AT3G48950, AT3G48970, AT3G48980,
AT3G49000, AT3G49040, AT3G49050, AT3G49115, AT3G49190, AT3G49200, AT3G49210, AT3G49220, AT3G49230, AT3G49270, AT3G49300, AT3G49305, AT3G49307, AT3G49310, AT3G49330, AT3G49350, AT3G49450, AT3G49520, AT3G49650, AT3G49710, AT3G49744, AT3G49765, AT3G49770, AT3G49790, AT3G49810,
AT3G49830, AT3G49925, AT3G49930, AT3G49960, AT3G49970, AT3G50020, AT3G50030, AT3G50040, AT3G50120, AT3G50123, AT3G50140, AT3G50150, AT3G50230, AT3G50280, AT3G50290, AT3G50337, AT3G50340, AT3G50350, AT3G50380, AT3G50400, AT3G50490, AT3G50520, AT3G50540, AT3G50560, AT3G50610,
AT3G50620, AT3G50640, AT3G50651, AT3G50665, AT3G50680, AT3G50695, AT3G50720, AT3G50730, AT3G50751, AT3G50755, AT3G50764, AT3G50780, AT3G50800, AT3G50808, AT3G50810, AT3G50840, AT3G50940, AT3G50990, AT3G51010, AT3G51020, AT3G51050, AT3G51057, AT3G51070, AT3G51090, AT3G51100,
AT3G51120, AT3G51130, AT3G51150, AT3G51171, AT3G51190, AT3G51200, AT3G51210, AT3G51290, AT3G51330, AT3G51400, AT3G51410, AT3G51440, AT3G51540, AT3G51620, AT3G51642, AT3G51660, AT3G51670, AT3G51690, AT3G51700, AT3G51710, AT3G51720, AT3G51940, AT3G51950, AT3G51990, AT3G52003,
AT3G52030, AT3G52050, AT3G52060, AT3G52210, AT3G52250, AT3G52260, AT3G52302, AT3G52320, AT3G52350, AT3G52360, AT3G52390, AT3G52440, AT3G52470, AT3G52480, AT3G52490, AT3G52500, AT3G52527, AT3G52530, AT3G52535, AT3G52561, AT3G52565, AT3G52660, AT3G52700, AT3G52730, AT3G52742,
AT3G52765, AT3G52790, AT3G52800, AT3G52860, AT3G52905, AT3G52920, AT3G53010, AT3G53080, AT3G53100, AT3G53190, AT3G53235, AT3G53250, AT3G53360, AT3G53365, AT3G53370, AT3G53400, AT3G53402, AT3G53550, AT3G53560, AT3G53590, AT3G53600, AT3G53611, AT3G53680, AT3G53730, AT3G53740,
AT3G53820, AT3G53830, AT3G53860, AT3G53890, AT3G53910, AT3G53930, AT3G53950, AT3G53960, AT3G53965, AT3G53990, AT3G54000, AT3G54070, AT3G54100, AT3G54130, AT3G54150, AT3G54190, AT3G54240, AT3G54270, AT3G54290, AT3G54450, AT3G54530, AT3G54550, AT3G54570, AT3G54740, AT3G54760,
AT3G54780, AT3G54790, AT3G54800, AT3G54880, AT3G54925, AT3G54930, AT3G55140, AT3G55252, AT3G55254, AT3G55290, AT3G55390, AT3G55420, AT3G55430, AT3G55520, AT3G55550, AT3G55566, AT3G55580, AT3G55590, AT3G55640, AT3G55665, AT3G55672, AT3G55677, AT3G55680, AT3G55700, AT3G55710,
AT3G55720, AT3G55735, AT3G55760, AT3G55810, AT3G55840, AT3G55920, AT3G55940, AT3G55960, AT3G56030, AT3G56050, AT3G56060, AT3G56160, AT3G56200, AT3G56220, AT3G56230, AT3G56260, AT3G56275, AT3G56280, AT3G56360, AT3G56370, AT3G56408, AT3G56570, AT3G56580, AT3G56590, AT3G56600,
AT3G56610, AT3G56720, AT3G56740, AT3G56760, AT3G56810, AT3G56880, AT3G56930, AT3G57000, AT3G57030, AT3G57060, AT3G57072, AT3G57120, AT3G57157, AT3G57160, AT3G57200, AT3G57210, AT3G57310, AT3G57320, AT3G57340, AT3G57380, AT3G57400, AT3G57420, AT3G57450, AT3G57460, AT3G57480,
AT3G57540, AT3G57570, AT3G57630, AT3G57680, AT3G57730, AT3G57790, AT3G57800, AT3G57810, AT3G57940, AT3G57950, AT3G57958, AT3G58000, AT3G58030, AT3G58035, AT3G58060, AT3G58080, AT3G58090, AT3G58130, AT3G58180, AT3G58193, AT3G58240, AT3G58260, AT3G58320, AT3G58340, AT3G58380,
AT3G58410, AT3G58430, AT3G58510, AT3G58610, AT3G58640, AT3G58660, AT3G58670, AT3G58730, AT3G58770, AT3G58795, AT3G58800, AT3G58890, AT3G59020, AT3G59110, AT3G59170, AT3G59180, AT3G59210, AT3G59230, AT3G59240, AT3G59290, AT3G59310, AT3G59330, AT3G59370, AT3G59415, AT3G59430,
AT3G59470, AT3G59540, AT3G59580, AT3G59590, AT3G59650, AT3G59680, AT3G59695, AT3G59710, AT3G59730, AT3G59765, AT3G59800, AT3G59830, AT3G59845, AT3G59850, AT3G59870, AT3G59890, AT3G59923, AT3G59940, AT3G59950, AT3G60040, AT3G60080, AT3G60090, AT3G60110, AT3G60200, AT3G60238,
AT3G60318, AT3G60320, AT3G60380, AT3G60420, AT3G60440, AT3G60480, AT3G60490, AT3G60520, AT3G60540, AT3G60560, AT3G60670, AT3G60680, AT3G60690, AT3G60730, AT3G60790, AT3G60850, AT3G60860, AT3G60897, AT3G60910, AT3G60972, AT3G60990, AT3G61020, AT3G61080, AT3G61160, AT3G61198,
AT3G61240, AT3G61280, AT3G61290, AT3G61300, AT3G61370, AT3G61389, AT3G61400, AT3G61420, AT3G61480, AT3G61500, AT3G61610, AT3G61670, AT3G61680, AT3G61690, AT3G61700, AT3G61790, AT3G61810, AT3G61820, AT3G61825, AT3G61826, AT3G61840, AT3G61870, AT3G61898, AT3G61900, AT3G61920,
AT3G61950, AT3G61960, AT3G61962, AT3G61980, AT3G62000, AT3G62040, AT3G62097, AT3G62110, AT3G62140, AT3G62180, AT3G62200, AT3G62270, AT3G62280, AT3G62310, AT3G62336, AT3G62475, AT3G62490, AT3G62499, AT3G62510, AT3G62529, AT3G62550, AT3G62560, AT3G62570, AT3G62580, AT3G62590,
AT3G62620, AT3G62630, AT3G62650, AT3G62735, AT3G62820, AT3G62860, AT3G62940, AT3G62960, AT3G62970, AT3G62988, AT3G63040, AT3G63210, AT3G63233, AT3G63240, AT3G63320, AT3G63460, AT4G00070, AT4G00124, AT4G00165, AT4G00200, AT4G00225, AT4G00300, AT4G00305, AT4G00356, AT4G00390,
AT4G00420, AT4G00467, AT4G00560, AT4G00585, AT4G00600, AT4G00651, AT4G00695, AT4G00752, AT4G00780, AT4G00810, AT4G00840, AT4G00872, AT4G00890, AT4G00891, AT4G00905, AT4G00910, AT4G00920, AT4G00960, AT4G00990, AT4G01090, AT4G01110, AT4G01130, AT4G01140, AT4G01150, AT4G01170,
AT4G01280, AT4G01330, AT4G01335, AT4G01350, AT4G01410, AT4G01455, AT4G01460, AT4G01515, AT4G01516, AT4G01533, AT4G01580, AT4G01610, AT4G01650, AT4G01670, AT4G01671, AT4G01703, AT4G01730, AT4G01740, AT4G01860, AT4G01890, AT4G01895, AT4G01910, AT4G01920, AT4G01925, AT4G01960,
AT4G01980, AT4G02005, AT4G02030, AT4G02090, AT4G02100, AT4G02110, AT4G02120, AT4G02160, AT4G02170, AT4G02180, AT4G02190, AT4G02320, AT4G02325, AT4G02340, AT4G02360, AT4G02420, AT4G02480, AT4G02487, AT4G02540, AT4G02555, AT4G02620, AT4G02660, AT4G02690, AT4G02715, AT4G02740,
AT4G02750, AT4G02830, AT4G02840, AT4G02860, AT4G02880, AT4G02900, AT4G02910, AT4G02920, AT4G02930, AT4G02940, AT4G03000, AT4G03010, AT4G03020, AT4G03040, AT4G03063, AT4G03170, AT4G03285, AT4G03290, AT4G03300, AT4G03305, AT4G03376, AT4G03420, AT4G03450, AT4G03460, AT4G03500,
AT4G03530, AT4G03540, AT4G03566, AT4G03570, AT4G03590, AT4G03635, AT4G03670, AT4G03695, AT4G03700, AT4G03732, AT4G03740, AT4G03745, AT4G03810, AT4G03811, AT4G03813, AT4G03816, AT4G03820, AT4G03823, AT4G03824, AT4G03827, AT4G03873, AT4G03876, AT4G03914, AT4G03916, AT4G03945,
AT4G03950, AT4G04070, AT4G04077, AT4G04130, AT4G04140, AT4G04150, AT4G04170, AT4G04200, AT4G04223, AT4G04255, AT4G04260, AT4G04270, AT4G04276, AT4G04293, AT4G04296, AT4G04300, AT4G04310, AT4G04313, AT4G04315, AT4G04316, AT4G04320, AT4G04340, AT4G04360, AT4G04392, AT4G04495,
AT4G04525, AT4G04545, AT4G04560, AT4G04590, AT4G04601, AT4G04630, AT4G04632, AT4G04635, AT4G04655, AT4G04693, AT4G04730, AT4G04745, AT4G04750, AT4G04760, AT4G04790, AT4G04880, AT4G04925, AT4G04940, AT4G04953, AT4G04957, AT4G04960, AT4G04985, AT4G04990, AT4G05070, AT4G05087,
AT4G05095, AT4G05150, AT4G05160, AT4G05240, AT4G05270, AT4G05280, AT4G05380, AT4G05430, AT4G05470, AT4G05475, AT4G05490, AT4G05494, AT4G05497, AT4G05500, AT4G05510, AT4G05556, AT4G05584, AT4G05585, AT4G05586, AT4G05590, AT4G05594, AT4G05620, AT4G05630, AT4G05632, AT4G06483,
AT4G06492, AT4G06498, AT4G06508, AT4G06521, AT4G06525, AT4G06527, AT4G06528, AT4G06529, AT4G06535, AT4G06536, AT4G06547, AT4G06549, AT4G06551, AT4G06564, AT4G06568, AT4G06570, AT4G06571, AT4G06572, AT4G06595, AT4G06600, AT4G06616, AT4G06619, AT4G06632, AT4G06637, AT4G06639,
AT4G06642, AT4G06644, AT4G06646, AT4G06658, AT4G06674, AT4G06676, AT4G06688, AT4G06697, AT4G06744, AT4G06748, AT4G06750, AT4G07031, AT4G07324, AT4G07330, AT4G07339, AT4G07380, AT4G07390, AT4G07430, AT4G07435, AT4G07470, AT4G07495, AT4G07496, AT4G07510, AT4G07515, AT4G07524,
AT4G07586, AT4G07662, AT4G07664, AT4G07770, AT4G07780, AT4G07786, AT4G07790, AT4G07800, AT4G07803, AT4G07810, AT4G07812, AT4G07825, AT4G07830, AT4G07840, AT4G07862, AT4G07869, AT4G07915, AT4G07917, AT4G07935, AT4G07940, AT4G07945, AT4G07950, AT4G07967, AT4G07990, AT4G08022,
AT4G08025, AT4G08028, AT4G08033, AT4G08035, AT4G08038, AT4G08039, AT4G08050, AT4G08054, AT4G08056, AT4G08090, AT4G08093, AT4G08094, AT4G08098, AT4G08110, AT4G08134, AT4G08136, AT4G08140, AT4G08145, AT4G08151, AT4G08160, AT4G08170, AT4G08190, AT4G08200, AT4G08230, AT4G08240

Transcription factor: HB5 (AT5G65310)
